GO term: aspartate-tRNA ligase activity
Species: Candidozyma auris
Database: Gene Ontology annotations
Description: Catalysis of the reaction: ATP + L-aspartate + tRNA(Asp) = AMP + diphosphate + L-aspartyl-tRNA(Asp).
Identifier: GO:0004815
Synonyms: aspartyl-tRNA synthetase activity
Parent terms: is a aminoacyl-tRNA ligase activity
Aspect: molecular function
Evidence codes: IEA electronic annotation

Genes annotated directly (1):
- CJI97_005076: enables, IEA
